# G protein-coupled ADP receptor activity

Organism: Xenopus tropicalis
Source: Gene Ontology annotations
Aspect: molecular function
Evidence codes: IBA biological aspect of ancestor

Combining with ADP and transmitting the signal across the membrane by activating an associated G-protein; promotes the exchange of GDP for GTP on the alpha subunit of a heterotrimeric G-protein complex.

Genes annotated directly (1):
- p2ry1 (purinergic receptor P2Y, G-protein coupled, 1): enables, IBA

Identifier: GO:0001621
Parent terms: is a G protein-coupled purinergic nucleotide receptor activity
